microRNA set: LYPD6
Species: Homo sapiens
Database: miEAA, miRTarBase mature

microRNAs (17):
hsa-miR-5691, hsa-miR-4668-3p, hsa-miR-20a-5p, hsa-miR-192-5p, hsa-miR-548c-3p, hsa-miR-362-5p, hsa-miR-500b-5p, hsa-miR-10a-5p, hsa-miR-500a-5p, hsa-miR-4524a-3p, hsa-miR-1279, hsa-miR-137-3p, hsa-miR-3672, hsa-miR-6124, hsa-miR-3148, hsa-miR-6805-3p, hsa-miR-6864-3p
